# ADAMTS1

Organism: Homo sapiens
Source: Harmonizome dataset Pathway Commons Protein-Protein Interactions
Set type: interacting protein
Association: protein-protein associations from low-throughput or high-throughput protein-protein interaction data
Measurement: association by data aggregation

ADAM metallopeptidase with thrombospondin type 1 motif, 1. This gene encodes a member of the ADAMTS (a disintegrin and metalloproteinase with thrombospondin motif) protein family. Members of the family share several distinct protein modules, including a propeptide region, a metalloproteinase domain, a disintegrin-like domain, and a thrombospondin type 1 (TS) motif. Individual members of this family differ in the number of C-terminal TS motifs, and some have unique C-terminal domains. The protein encoded by this gene contains two disintegrin loops and three C-terminal TS motifs and has anti-angiogenic activity. The expression of this gene may be associated with various inflammatory processes as well as development of cancer cachexia. This gene is likely to be necessary for normal growth, fertility, and organ morphology and function. [provided by RefSeq, Jul 2008] (NCBI Entrez Gene Database, 9510)

Genes (15):
- POFUT2 (protein O-fucosyltransferase 2)
- FURIN (furin, paired basic amino acid cleaving enzyme)
- USP17L28 (ubiquitin specific peptidase 17 like family member 28)
- NACA4P (NACA family member 4, pseudogene)
- VCAN (versican)
- LGMN (legumain)
- USP17L2 (ubiquitin specific peptidase 17 like family member 2)
- UBC (ubiquitin C)
- A2M (alpha-2-macroglobulin)
- USP17L7 (ubiquitin specific peptidase 17 like family member 7)
- VEGFA (vascular endothelial growth factor A)
- ACAN (aggrecan)
- BTF3 (basic transcription factor 3)
- B3GLCT (beta 3-glucosyltransferase)
- CEP250 (centrosomal protein 250)

Link: http://www.ncbi.nlm.nih.gov/gene/9510
